# ZNF454 (zinc finger protein 454)

Organism: Homo sapiens
Source: DoRothEA, low-confidence levels D and E
Confidence scale: A (highest, curated) to E (lowest, predicted from motifs or co-expression)

Confidence E, positive mode of regulation (39):
C18orf54 RPGRIP1L ZNF70 ZNF793 ZNF208 ZNF667 BBS7 TBC1D19 ARHGEF33 USP28 KIAA1614 GGCX STXBP4 DNAL1 CEP135 PCNX4 GDF11 FAM227A ZSCAN30 GRM6 INTU TP53BP1 RUSF1 SUPT20H ARL6
TUB CEP41 ZFP82 KIAA0753 DTWD1 MAP3K15 LINC02693 ABI2 INVS LRP6 IFT56 ZNF132 FGF2 TCTN1
